# retinitis pigmentosa 37

Organism: Xenopus laevis
Source: Alliance of Genome Resources disease annotations
Evidence codes: IEA electronic annotation

A retinitis pigmentosa that has material basis in mutation in the NR2E3 gene on chromosome 15q23.

Associated genes (2):
- nr2e3.L (nuclear receptor subfamily 2 group E member 3 L homeolog): implicated via orthology, IEA based on NR2E3 (Hsa)
- nr2e3.S (nuclear receptor subfamily 2 group E member 3 S homeolog): implicated via orthology, IEA based on NR2E3 (Hsa)

Identifier: DOID:0110399
Synonyms: RP37
Parent terms: is a autosomal dominant disease; is a autosomal recessive disease; is a retinitis pigmentosa
